GO term: focal adhesion assembly
Species: Macaca mulatta
Database: Gene Ontology annotations
Description: The aggregation and bonding together of a set of components to form a focal adhesion, a complex of intracellular signaling and structural proteins that provides a structural link between the internal actin cytoskeleton and the ECM, and also function as a locus of signal transduction activity.
Identifier: GO:0048041
Parent terms: is a cell-substrate junction assembly; part of cell-matrix adhesion
Aspect: biological process
Evidence codes: IBA biological aspect of ancestor; IEA electronic annotation; ISS sequence or structural similarity

Genes annotated directly (3):
- CTTN (cortactin): involved in, IBA
- THY1 (Thy-1 cell surface antigen): involved in, ISS
- CORO2B (coronin 2B): involved in, IBA

Genes annotated directly: involved in, IEA (15):
ACTN1, ACTN2, ACTN3, BCR, CDH11, FERMT2, PEAK1, PIP5K1A, PTPRK, RCC2, RHOD, SRC, TAOK2, THSD1, WHAMM
